mmu-miR-1900
Mus musculus, DIANA-TarBase v9

Targets supported by HITS-CLIP (1):
- Mknk2 (MAP kinase-interacting serine/threonine kinase 2)
